Organism: Homo sapiens
Source: Harmonizome dataset TISSUES Curated Tissue Protein Expression Evidence Scores
Set type: tissue
Association: protein-tissue associations by integrating evidence from manual literature curation
Measurement: association by literature curation

Genes (2164):
A1BG, A1CF, A2M, A2ML1, A4GALT, A4GNT, AAAS, AACS, AADAC, AADACL2, AADACL3, AADAT, AAGAB, AAK1, AAMDC, AAMP, AANAT, AARS1, AARS2, AARSD1, AASDH, AASDHPPT, AASS, AATF, ABAT,
ABCA1, ABCA10, ABCA11P, ABCA12, ABCA13, ABCA2, ABCA3, ABCA4, ABCA5, ABCA6, ABCA7, ABCA8, ABCA9, ABCB1, ABCB10, ABCB4, ABCB5, ABCB6, ABCB7, ABCB8, ABCB9, ABCC1, ABCC10, ABCC11, ABCC12,
ABCC13, ABCC2, ABCC3, ABCC4, ABCC5, ABCC6, ABCC8, ABCD1, ABCD2, ABCD3, ABCD4, ABCE1, ABCF1, ABCF2, ABCF3, ABCG1, ABCG2, ABCG4, ABCG5, ABCG8, ABHD1, ABHD10, ABHD11, ABHD12, ABHD12B,
ABHD13, ABHD14A, ABHD14B, ABHD15, ABHD16A, ABHD17A, ABHD17AP1, ABHD17B, ABHD17C, ABHD18, ABHD2, ABHD3, ABHD4, ABHD5, ABHD6, ABHD8, ABI1, ABI2, ABI3, ABI3BP, ABL1, ABL2, ABLIM1, ABLIM2, ABLIM3,
ABO, ABR, ABRA, ABT1, ABTB2, ABTB3, ACAA1, ACAA2, ACACA, ACACB, ACAD10, ACAD11, ACAD8, ACAD9, ACADL, ACADM, ACADS, ACADSB, ACADVL, ACAN, ACAP1, ACAP2, ACAP3, ACAT1, ACAT2,
ACBD3, ACBD4, ACBD5, ACBD6, ACBD7, ACD, ACE, ACE2, ACER2, ACER3, ACHE, ACIN1, ACKR1, ACKR3, ACLY, ACMSD, ACO1, ACO2, ACOT1, ACOT11, ACOT12, ACOT13, ACOT2, ACOT4, ACOT7,
ACOT8, ACOT9, ACOX1, ACOX2, ACOX3, ACOXL, ACP1, ACP2, ACP3, ACP4, ACP5, ACP6, ACR, ACRV1, ACSBG1, ACSBG2, ACSF2, ACSF3, ACSL1, ACSL3, ACSL4, ACSL5, ACSL6, ACSM2A, ACSM2B,
ACSM3, ACSM5, ACSM6, ACSS1, ACSS2, ACSS3, ACT, ACTA1, ACTA2, ACTB, ACTBL2, ACTC1, ACTG1, ACTG2, ACTL6A, ACTL6B, ACTL7A, ACTL7B, ACTL8, ACTL9, ACTN1, ACTN2, ACTN4, ACTR10, ACTR1A,
ACTR1B, ACTR2, ACTR3, ACTR3B, ACTR3C, ACTR5, ACTR6, ACTR8, ACTRT1, ACTRT2, ACTRT3, ACVR1, ACVR1B, ACVR2A, ACVR2B, ACVRL1, ACY3, ACYP1, ACYP2, ADA, ADAD1, ADAD2, ADAM10, ADAM11, ADAM12,
ADAM15, ADAM17, ADAM18, ADAM19, ADAM2, ADAM20, ADAM21, ADAM22, ADAM23, ADAM28, ADAM29, ADAM30, ADAM32, ADAM33, ADAM5, ADAM7, ADAM8, ADAM9, ADAMDEC1, ADAMTS1, ADAMTS12, ADAMTS13, ADAMTS14, ADAMTS16, ADAMTS17,
ADAMTS18, ADAMTS2, ADAMTS20, ADAMTS3, ADAMTS4, ADAMTS5, ADAMTS6, ADAMTS7, ADAMTS8, ADAMTS9, ADAMTSL1, ADAMTSL2, ADAMTSL3, ADAMTSL4, ADAMTSL5, ADAP1, ADAP2, ADAR, ADARB1, ADARB2, ADAT1, ADAT2, ADAT3, ADCK1, ADCK2,
ADCK5, ADCY1, ADCY10, ADCY2, ADCY3, ADCY4, ADCY5, ADCY6, ADCY7, ADCY8, ADCY9, ADCYAP1, ADCYAP1R1, ADD1, ADD2, ADD3, ADGB, ADGRA1, ADGRA2, ADGRA3, ADGRB1, ADGRB2, ADGRB3, ADGRD1, ADGRE1,
ADGRE5, ADGRF1, ADGRF2P, ADGRF3, ADGRF4, ADGRF5, ADGRG1, ADGRG2, ADGRG3, ADGRG4, ADGRG5, ADGRG6, ADGRG7, ADGRL1, ADGRL2, ADGRL3, ADGRL4, ADGRV1, ADH1A, ADH1B, ADH4, ADH5, ADH6, ADH7, ADHFE1,
ADI1, ADIPOQ, ADIPOR1, ADIPOR2, ADIRF, ADK, ADM, ADM2, ADM5, ADNP, ADNP2, ADO, ADORA1, ADORA2A, ADORA2B, ADORA3, ADPGK, ADPRH, ADPRHL1, ADPRM, ADPRS, ADRA1A, ADRA1B, ADRA1D, ADRA2A,
ADRA2C, ADRB1, ADRB2, ADRB3, ADRM1, ADSL, ADSS1, ADSS2, ADTRP, AEBP1, AEBP2, AEN, AFAP1, AFAP1L1, AFAP1L2, AFF1, AFF2, AFF3, AFF4, AFG3L2, AFM, AFMID, AFP, AFTPH, AGA,
AGAP1, AGAP11, AGAP2, AGAP3, AGBL1, AGBL2, AGBL3, AGBL4, AGBL5, AGER, AGFG1, AGFG2, AGGF1, AGK, AGL, AGMAT, AGMO, AGO1, AGO2, AGO3, AGO4, AGPAT1, AGPAT2, AGPAT3, AGPAT4,
AGPAT5, AGPS, AGR2, AGR3, AGRN, AGRP, AGT, AGTPBP1, AGTR1, AGTR2, AGTRAP, AGXT, AGXT2, AHCTF1, AHCY, AHCYL1, AHCYL2, AHDC1, AHI1, AHNAK, AHNAK2, AHR, AHRR, AHSA1, AHSA2P,
AHSG, AHSP, AICDA, AIDA, AIF1, AIF1L, AIFM1, AIFM2, AIFM3, AIG1, AIM2, AIMP1, AIMP2, AIP, AIPL1, AIRE, AJAP1, AJUBA, AK1, AK2, AK3, AK5, AK6, AK7, AK8,
AK9, AKAP1, AKAP10, AKAP11, AKAP12, AKAP13, AKAP14, AKAP17A, AKAP19, AKAP3, AKAP4, AKAP5, AKAP6, AKAP7, AKAP8, AKAP8L, AKAP9, AKIP1, AKIRIN1, AKIRIN2, AKNA, AKNAD1, AKR1A1, AKR1B1, AKR1B10,
AKR1B15, AKR1C1, AKR1C2, AKR1C3, AKR1C4, AKR1C8, AKR1D1, AKR1E2, AKR7A2, AKR7A3, AKR7L, AKT1, AKT1S1, AKT2, AKT3, AKTIP, ALAD, ALAS1, ALAS2, ALB, ALCAM, ALDH16A1, ALDH18A1, ALDH1A1, ALDH1A2,
ALDH1A3, ALDH1B1, ALDH1L1, ALDH1L2, ALDH2, ALDH3A1, ALDH3A2, ALDH3B1, ALDH3B2, ALDH4A1, ALDH5A1, ALDH6A1, ALDH7A1, ALDH8A1, ALDH9A1, ALDOA, ALDOC, ALG1, ALG10, ALG11, ALG12, ALG13, ALG14, ALG1L1P, ALG2,
ALG3, ALG5, ALG6, ALG8, ALG9, ALK, ALKBH1, ALKBH2, ALKBH3, ALKBH4, ALKBH5, ALKBH6, ALKBH7, ALKBH8, ALLC, ALMS1, ALOX12, ALOX12B, ALOX15, ALOX15B, ALOX5, ALOX5AP, ALOXE3, ALPG, ALPI,
ALPK1, ALPK2, ALPK3, ALPL, ALPP, ALS2, ALS2CL, ALX1, ALX3, ALX4, ALYREF, AMACR, AMBN, AMBP, AMBRA1, AMD1, AMDHD1, AMDHD2, AMELX, AMELY, AMER1, AMER2, AMER3, AMFR, AMH,
AMHR2, AMIGO1, AMIGO2, AMMECR1, AMOT, AMOTL1, AMOTL2, AMPD1, AMPD2, AMPD3, AMPH, AMT, AMY1A, AMY1B, AMY1C, AMY2A, AMY2B, AMZ1, AMZ2, ANAPC1, ANAPC10, ANAPC11, ANAPC13, ANAPC15, ANAPC16,
ANAPC2, ANAPC4, ANAPC5, ANAPC7, ANG, ANGPT1, ANGPT2, ANGPT4, ANGPTL1, ANGPTL2, ANGPTL3, ANGPTL4, ANGPTL5, ANGPTL6, ANGPTL7, ANK1, ANK2, ANK3, ANKAR, ANKDD1A, ANKEF1, ANKFY1, ANKH, ANKHD1, ANKIB1,
ANKLE2, ANKMY1, ANKMY2, ANKRA2, ANKRD1, ANKRD11, ANKRD12, ANKRD13A, ANKRD13B, ANKRD13C, ANKRD13D, ANKRD17, ANKRD19P, ANKRD2, ANKRD20A1, ANKRD20A3P, ANKRD23, ANKRD26, ANKRD27, ANKRD28, ANKRD33, ANKRD34A, ANKRD34B, ANKRD37, ANKRD42,
ANKRD46, ANKRD49, ANKRD54, ANKRD6, ANKRD7, ANKS1A, ANKS1B, ANKS4B, ANKS6, ANKZF1, ANLN, ANO1, ANO10, ANO2, ANO3, ANO4, ANO5, ANO6, ANO8, ANO9, ANOS1, ANP32A, ANP32B, ANP32D, ANP32E,
ANPEP, ANTXR1, ANTXR2, ANXA1, ANXA10, ANXA11, ANXA13, ANXA2, ANXA3, ANXA4, ANXA5, ANXA6, ANXA7, ANXA8, ANXA8L1, ANXA9, AOAH, AOC2, AOC3, AOPEP, AOX1, AP1AR, AP1B1, AP1G1, AP1G2,
AP1M1, AP1M2, AP1S1, AP1S2, AP1S3, AP2A1, AP2A2, AP2B1, AP2M1, AP2S1, AP3B1, AP3B2, AP3D1, AP3M1, AP3M2, AP3S1, AP3S2, AP4B1, AP4E1, AP4M1, AP4S1, AP5M1, AP5S1, AP5Z1, APAF1,
APBA1, APBA2, APBA3, APBB1, APBB1IP, APBB2, APBB3, APC, APC2, APCDD1, APCDD1L, APCS, APEH, APEX1, APEX2, APH1A, APH1B, API5, APIP, APLF, APLN, APLNR, APLP1, APLP2, APMAP,
APOA1, APOA2, APOA4, APOA5, APOB, APOBEC1, APOBEC2, APOBEC3A, APOBEC3B, APOBEC3C, APOBEC3D, APOBEC3F, APOBEC3G, APOBEC3H, APOBEC4, APOBR, APOC1, APOC2, APOC3, APOC4, APOD, APOE, APOF, APOH, APOL1,
APOL2, APOL3, APOL4, APOL5, APOL6, APOLD1, APOM, APOO, APP, APPBP2, APPL1, APPL2, APRG1, APRT, APTX, AQP1, AQP10, AQP11, AQP12A, AQP2, AQP3, AQP4, AQP5, AQP6, AQP7,
AQP8, AQP9, AQR, AR, ARAF, ARAP1, ARAP2, ARAP3, ARCN1, AREG, AREL1, ARF1, ARF3, ARF4, ARF5, ARF6, ARFGAP1, ARFGAP2, ARFGAP3, ARFGEF1, ARFGEF2, ARFGEF3, ARFIP1, ARFIP2, ARFRP1,
ARG1, ARG2, ARGLU1, ARHGAP1, ARHGAP10, ARHGAP11A, ARHGAP11B, ARHGAP12, ARHGAP15, ARHGAP17, ARHGAP18, ARHGAP19, ARHGAP20, ARHGAP21, ARHGAP22, ARHGAP23, ARHGAP24, ARHGAP25, ARHGAP26, ARHGAP27, ARHGAP28, ARHGAP29, ARHGAP30, ARHGAP31, ARHGAP32,
ARHGAP33, ARHGAP35, ARHGAP36, ARHGAP39, ARHGAP4, ARHGAP42, ARHGAP44, ARHGAP5, ARHGAP6, ARHGAP8, ARHGAP9, ARHGDIA, ARHGDIB, ARHGDIG, ARHGEF1, ARHGEF10, ARHGEF10L, ARHGEF11, ARHGEF12, ARHGEF15, ARHGEF16, ARHGEF17, ARHGEF18, ARHGEF19, ARHGEF2,
ARHGEF25, ARHGEF26, ARHGEF28, ARHGEF3, ARHGEF33, ARHGEF37, ARHGEF38, ARHGEF39, ARHGEF4, ARHGEF40, ARHGEF5, ARHGEF6, ARHGEF7, ARHGEF9, ARID1A, ARID1B, ARID2, ARID3A, ARID3B, ARID4A, ARID4B, ARID5A, ARID5B, ARIH1, ARIH2,
ARIH2OS, ARL1, ARL10, ARL11, ARL13A, ARL13B, ARL14, ARL14EP, ARL15, ARL16, ARL17A, ARL17B, ARL2, ARL2BP, ARL3, ARL4A, ARL4C, ARL4D, ARL5A, ARL5B, ARL6, ARL6IP1, ARL6IP4, ARL6IP5, ARL6IP6,
ARL8A, ARL8B, ARLN, ARMC1, ARMC10, ARMC12, ARMC3, ARMC6, ARMC7, ARMC9, ARMCX1, ARMCX2, ARMCX3, ARMCX4, ARMCX6, ARMH4, ARNT, ARNT2, ARPC1A, ARPC2, ARPC3, ARPC4, ARPC5, ARPC5L, ARPIN,
ARPP19, ARPP21, ARR3, ARRB1, ARRB2, ARRDC1, ARRDC2, ARRDC3, ARRDC4, ARSA, ARSB, ARSD, ARSF, ARSG, ARSI, ARSJ, ARSK, ARSL, ART1, ART3, ART4, ART5, ARTN, ARV1, ARVCF,
AS3MT, ASAH1, ASAP1, ASAP2, ASAP3, ASB1, ASB10, ASB11, ASB12, ASB13, ASB14, ASB15, ASB16, ASB17, ASB18, ASB2, ASB3, ASB4, ASB5, ASB6, ASB7, ASB8, ASB9, ASCC1, ASCC2,
ASCC3, ASCL1, ASCL4, ASF1A, ASF1B, ASGR1, ASGR2, ASH1L, ASH2L, ASIC1, ASIC2, ASIC3, ASIC4, ASIC5, ASL, ASMT, ASMTL, ASNS, ASNSD1, ASPA, ASPDH, ASPG, ASPH, ASPHD1, ASPHD2,
ASPM, ASPN, ASPRV1, ASPSCR1, ASRGL1, ASS1, ASTE1, ASTN1, ASTN2, ASXL1, ASXL2, ASXL3, ASZ1, ATAD1, ATAD2, ATAD2B, ATAD3A, ATAD3B, ATAD3C, ATAD5, ATAT1, ATCAY, ATE1, ATF1, ATF2,
ATF3, ATF4, ATF5, ATF6, ATF6B, ATF7, ATF7IP, ATF7IP2, ATG10, ATG101, ATG12, ATG13, ATG14, ATG16L1, ATG16L2, ATG2A, ATG2B, ATG3, ATG4A, ATG4B, ATG4C, ATG4D, ATG5, ATG7, ATG9A,
ATG9B, ATIC, ATL1, ATL2, ATL3, ATM, ATMIN, ATN1, ATOH7, ATOH8, ATOX1, ATP10A, ATP10B, ATP10D, ATP11A, ATP11B, ATP11C, ATP12A, ATP13A1, ATP13A2, ATP13A3, ATP13A4, ATP13A5, ATP1A1, ATP1A2,
ATP1A3, ATP1A4, ATP1B1, ATP1B2, ATP1B3, ATP1B4, ATP2A1, ATP2A2, ATP2A3, ATP2B1, ATP2B2, ATP2B3, ATP2B4, ATP2C1, ATP2C2, ATP4A, ATP4B, ATP5F1A, ATP5F1B, ATP5F1C, ATP5F1D, ATP5F1E, ATP5IF1, ATP5MC1, ATP5MC2,
ATP5MC3, ATP5ME, ATP5MF, ATP5MG, ATP5MJ, ATP5PB, ATP5PD, ATP5PF, ATP5PO, ATP6AP1, ATP6AP1L, ATP6AP2, ATP6V0A1, ATP6V0A2, ATP6V0A4, ATP6V0B, ATP6V0C, ATP6V0D1, ATP6V0D2, ATP6V0E1, ATP6V0E2, ATP6V1A, ATP6V1B1, ATP6V1B2, ATP6V1C1,
ATP6V1C2, ATP6V1D, ATP6V1E1, ATP6V1E2, ATP6V1F, ATP6V1G1, ATP6V1G2, ATP6V1H, ATP7A, ATP7B, ATP8A1, ATP8A2, ATP8B1, ATP8B2, ATP8B3, ATP8B4, ATP9A, ATP9B, ATPAF1, ATPAF2, ATR, ATRAID, ATRIP, ATRN, ATRNL1,
ATRX, ATXN1, ATXN10, ATXN1L, ATXN2, ATXN2L, ATXN3, ATXN7, ATXN7L3, AUH, AUNIP, AUP1, AURKA, AURKAIP1, AURKB, AURKC, AVEN, AVIL, AVL9, AVP, AVPI1, AVPR1A, AVPR1B, AVPR2, AWAT1,
AXIN1, AXIN2, AXL, AZGP1, AZI2, AZIN1, AZU1, B2M, B3GALNT1, B3GALNT2, B3GALT1, B3GALT2, B3GALT4, B3GALT5, B3GALT6, B3GAT1, B3GAT2, B3GAT3, B3GLCT, B3GNT1, B3GNT3, B3GNT4, B3GNT5, B3GNT6, B3GNT7,
B3GNT9, B4GALNT1, B4GALNT2, B4GALNT3, B4GALNT4, B4GALT1, B4GALT2, B4GALT3, B4GALT4, B4GALT5, B4GALT6, B4GALT7, B9D1, B9D2, BAALC, BAAT, BABAM1, BABAM2, BACC1, BACE1, BACE2, BACH1, BACH2, BAD, BAG1,
BAG2, BAG3, BAG4, BAG5, BAG6, BAGE2, BAGE3, BAHCC1, BAHD1, BAIAP2, BAIAP2L1, BAIAP2L2, BAIAP3, BAK1, BAMBI, BANF1, BANF2, BANK1, BANP, BAP1, BARD1, BARHL1, BARX1, BARX2, BASP1,
BATF, BATF2, BATF3, BAX, BAZ1A, BAZ1B, BAZ2A, BAZ2B, BBC3, BBOF1, BBOX1, BBS1, BBS10, BBS12, BBS2, BBS4, BBS5, BBS7, BBS9, BBX, BCAM, BCAN, BCAP29, BCAP31, BCAR1,
BCAR3, BCAS1, BCAS2, BCAS3, BCAS4, BCAT1, BCAT2, BCCIP, BCDIN3D, BCHE, BCKDHA, BCKDHB, BCKDK, BCL10, BCL11A, BCL11B, BCL2, BCL2A1, BCL2L1, BCL2L10, BCL2L11, BCL2L12, BCL2L13, BCL2L14, BCL2L15,
BCL2L2, BCL3, BCL6, BCL6B, BCL7A, BCL7B, BCL7C, BCL9, BCL9L, BCLAF1, BCO1, BCO2, BCOR, BCORL1, BCR, BCS1L, BDH1, BDH2, BDKRB1, BDKRB2, BDNF, BDP1, BEAN1, BECN1, BEGAIN,
BEND5, BEND6, BEND7, BEST1, BEST2, BEST3, BET1, BET1L, BEX1, BEX2, BEX4, BEX5, BFAR, BFSP1, BFSP2, BGN, BHLHE40, BHMT, BHMT2, BICC1, BICD1, BICD2, BICDL1, BID, BIK,
BIN1, BIN2, BIN3, BIRC2, BIRC3, BIRC5, BIRC6, BIRC7, BIRC8, BIVM, BKGD, BLCAP, BLID, BLK, BLM, BLMH, BLNK, BLOC1S1, BLOC1S2, BLOC1S3, BLOC1S4, BLOC1S5, BLOC1S6, BLVRA, BLVRB,
BLZF1, BMAL1, BMAL2, BMF, BMI1, BMP1, BMP10, BMP2K, BMP4, BMP5, BMP6, BMP7, BMP8B, BMPER, BMPR1A, BMPR1B, BMPR2, BMS1, BMX, BNC1, BNC2, BNIP1, BNIP2, BNIP3, BNIP3L,
BNIPL, BOC, BOD1, BOD1L1, BOK, BOLA1, BOLA2, BOLA2B, BOLA3, BOLL, BOP1, BORA, BPGM, BPHL, BPI, BPIFA1, BPIFA2, BPIFA3, BPIFB1, BPIFB2, BPIFB3, BPIFB4, BPIFB6, BPIFC, BPNT1,
BPTF, BRAF, BRAP, BRAT1, BRCA1, BRCA2, BRCC3, BRD1, BRD2, BRD3, BRD4, BRD7, BRD8, BRD9, BRDT, BRF1, BRF2, BRI3, BRICD5, BRINP2, BRINP3, BRIP1, BRIX1, BRME1, BRMS1,
BRMS1L, BROX, BRPF1, BRPF3, BRS3, BRSK1, BRSK2, BRWD1, BRWD3, BSCL2, BSG, BSN, BSND, BSPH1, BSPRY, BST1, BST2, BTAF1, BTBD1, BTBD10, BTBD2, BTBD3, BTBD6, BTBD7, BTBD8,
BTBD9, BTC, BTD, BTF3, BTG1, BTG2, BTG3, BTG4, BTK, BTLA, BTN1A1, BTN2A1, BTN2A2, BTN3A1, BTN3A2, BTN3A3, BTNL3, BTNL8, BTNL9, BTRC, BUB1, BUB1B, BUB3, BUD13, BUD31,
BYSL, BZW1, BZW2, C10orf105, C10orf90, C11orf24, C11orf52, C11orf68, C11orf87, C12orf57, C14orf119, C14orf132, C14orf180, C14orf39, C14orf93, C15orf61, C15orf62, C16orf46, C16orf54, C16orf78, C16orf89, C17orf67, C17orf78, C18orf32, C18orf54,
C19orf12, C19orf18, C19orf33, C19orf47, C1D, C1GALT1, C1GALT1C1, C1orf115, C1orf116, C1orf159, C1orf162, C1orf174, C1orf198, C1orf35, C1orf52, C1orf54, C1orf56, C1orf87, C1QA, C1QB, C1QBP, C1QC, C1QL1, C1QL3, C1QL4,
C1QTNF1, C1QTNF2, C1QTNF3, C1QTNF4, C1QTNF5, C1QTNF6, C1QTNF7, C1QTNF8, C1QTNF9, C1QTNF9B, C1R, C1RL, C1S, C2, C20orf141, C2CD2, C2CD2L, C2CD3, C2CD4A, C2CD5, C2orf15, C2orf66, C2orf69, C3, C3AR1,
C3orf18, C3orf38, C3orf52, C3P1, C4A, C4B, C4BPA, C4BPB, C5, C5AR1, C5AR2, C5orf15, C5orf46, C6, C6orf120, C6orf136, C6orf15, C6orf47, C6orf58, C6orf62, C6orf89, C7, C8A, C8B, C8G,
C8orf44, C9, C9orf57, C9orf72, C9orf78, CA1, CA10, CA11, CA12, CA13, CA14, CA2, CA3, CA4, CA5A, CA5B, CA5BP1, CA7, CA8, CA9, CAAP1, CAB39, CAB39L, CABIN1, CABLES1,
CABLES2, CABP1, CABP2, CABP4, CABP5, CABP7, CABS1, CABYR, CACFD1, CACHD1, CACNA1A, CACNA1B, CACNA1C, CACNA1D, CACNA1E, CACNA1F, CACNA1G, CACNA1H, CACNA1I, CACNA1S, CACNA2D1, CACNA2D2, CACNA2D3, CACNA2D4, CACNB1,
CACNB2, CACNB3, CACNB4, CACNG1, CACNG2, CACNG3, CACNG4, CACNG5, CACNG6, CACNG7, CACNG8, CACTIN, CACUL1, CACYBP, CAD, CADM1, CADM2, CADM3, CADM4, CADPS, CADPS2, CALB1, CALB2, CALCA, CALCB,
CALCOCO1, CALCOCO2, CALCR, CALCRL, CALD1, CALHM1, CALHM2, CALHM3, CALM1, CALM2, CALM3, CALML3, CALML4, CALML5, CALML6, CALN1, CALR, CALR3, CALU, CALY, CAMK1, CAMK1D, CAMK2A, CAMK2B, CAMK2D,
CAMK2G, CAMK2N1, CAMK2N2, CAMK4, CAMKK1, CAMKK2, CAMKMT, CAMKV, CAMLG, CAMP, CAMSAP1, CAMSAP2, CAMSAP3, CAMTA1, CAMTA2, CAND1, CAND2, CANT1, CANX, CAP1, CAP2, CAPG, CAPN1, CAPN10, CAPN11,
CAPN12, CAPN13, CAPN14, CAPN15, CAPN2, CAPN3, CAPN5, CAPN6, CAPN7, CAPN8, CAPN9, CAPNS1, CAPRIN1, CAPRIN2, CAPS, CAPS2, CAPSL, CAPZA1, CAPZA2, CAPZA3, CAPZB, CARD10, CARD11, CARD14, CARD16,
CARD17P, CARD19, CARD6, CARD8, CARD9, CARF, CARHSP1, CARM1, CARNS1, CARS1, CARS2, CARTPT, CASC3, CASD1, CASK, CASKIN1, CASKIN2, CASP10, CASP14, CASP2, CASP3, CASP4, CASP5, CASP6, CASP7,
CASP8, CASP8AP2, CASP9, CASQ1, CASQ2, CASR, CASS4, CAST, CASZ1, CAT, CATIP, CATSPER1, CATSPER2, CATSPER3, CATSPERB, CATSPERD, CATSPERE, CATSPERG, CAV1, CAV2, CAV3, CBARP, CBFA2T2, CBFA2T3, CBFB,
CBL, CBLB, CBLC, CBLL1, CBLN1, CBLN2, CBLN4, CBR1, CBR3, CBR4, CBS, CBX1, CBX2, CBX3, CBX4, CBX5, CBX6, CBX7, CBX8, CBY1, CC2D1A, CC2D1B, CC2D2A, CCAR1, CCAR2,
CCBE1, CCDC106, CCDC107, CCDC110, CCDC124, CCDC125, CCDC126, CCDC134, CCDC136, CCDC137, CCDC14, CCDC15, CCDC167, CCDC174, CCDC180, CCDC181, CCDC184, CCDC25, CCDC28B, CCDC3, CCDC30, CCDC39, CCDC40, CCDC47, CCDC50,
CCDC51, CCDC59, CCDC6, CCDC61, CCDC62, CCDC66, CCDC70, CCDC77, CCDC78, CCDC8, CCDC80, CCDC85B, CCDC86, CCDC87, CCDC88A, CCDC88B, CCDC88C, CCDC89, CCDC9, CCDC90B, CCDC91, CCDC92, CCDC9B, CCHCR1, CCIN,
CCK, CCKAR, CCKBR, CCL1, CCL11, CCL13, CCL14, CCL15, CCL16, CCL17, CCL18, CCL19, CCL2, CCL20, CCL21, CCL22, CCL23, CCL24, CCL25, CCL26, CCL27, CCL28, CCL3, CCL3L1, CCL4,
CCL4L1, CCL4L2, CCL5, CCL7, CCL8, CCM2, CCNA1, CCNA2, CCNB1, CCNB1IP1, CCNB2, CCNB3, CCNC, CCND1, CCND2, CCND3, CCNDBP1, CCNE1, CCNE2, CCNF, CCNG1, CCNG2, CCNH, CCNI, CCNI2,
CCNJ, CCNJL, CCNK, CCNL1, CCNL2, CCNO, CCNT1, CCNT2, CCNY, CCNYL1, CCP110, CCPG1, CCR1, CCR2, CCR3, CCR4, CCR5, CCR6, CCR7, CCR8, CCRL2, CCS, CCSAP, CCSER2, CCT2,
CCT3, CCT4, CCT5, CCT6A, CCT6B, CCT7, CCT8, CCT8L2, CCZ1, CCZ1B, CD109, CD14, CD151, CD160, CD163, CD163L1, CD164, CD177, CD180, CD19, CD1A, CD1B, CD1C, CD1D, CD1E,
CD2, CD200, CD200R1, CD200R1L, CD207, CD209, CD22, CD226, CD24, CD244, CD247, CD248, CD27, CENPS, CFAP263, CFAP298, CFAP410, CFAP418, CFAP65, CFAP68, CFAP95, CHLSN, COA8, COQ8A, COQ8B,
COXFA4L3, CPLANE1, CRYBG1, CRYBG2, CSTPP1, CYBC1, CYREN, CZIB, DEPP1, DEUP1, DGLUCY, DIPK2A, DMAC2, DMAC2L, DNAAF19, DUSP15, ECRG4, EMSY, EPOP, ERG28, FAAP100, FAAP20, FAAP24, FAM174C, FAM194C,
FAM241A, FAM241B, FIMP1, FLACC1, FMC1, FNDC11, FSAF1, GATD3, GCNA, GET3, GOLM2, GPAT3, GPAT4, GPRASP3, GRK2, GRK3, HIKESHI, HPF1, INTS13, IRX2-DT, JAML, JHY, KASH5, KCNJ5-AS1, KNL1,
KPLCE, KYAT1, KYAT3, LINC02691, LINC02903, LINC02905, LMTK1, LRMDA, LTAP1, MACIR, MAIP1, MAPDA, MCUB, MICOS13, MIR9-1HG, MISO1, MPIG6B, MTNAP1, MTRES1, MTRFR, NAXD, NAXE, NCBP3, ODAD1, ODAD2,
ODAPH, ODR4, PAXX, PCOTH, PGGHG, PKD1L1-AS1, POPDC1, PPDPFL, PRMT2IP, QTGAL, RHEX, RLIG1, RMC1, RMP64, RPP38-DT, RTL10, RTRAF, RUSF1, S1PR3, SAMTOR, SELENOH, SGF29, SLC19A4P, SLF1, SMIM29,
SNHG28, SOFU1, SPACA9, SPACDR, SPATA31H1, SPEM2, SPMIP6, SPOUT1, SPRING1, STUM, SVBP, TCIM, TEKTL1, TERB1, TLE5, TMEM266, TMEM267, TMEM268, TMEM273, TRMO, TSBP1, TSLIG2, TSPOAP1, TWNK, UQCC4,
UQCC6, VMA22, VPS35L, VPS50, VSIR, WASHC3, YJU2B, YWHAH-AS1, ZNF22-AS1, ZNG1A, ZNG1B, ZNG1C, ZNG1E, ZSWIM9

Gene list: tissues, cell types and enzyme sources
A structured controlled vocabulary for the source of an enzyme. It comprises terms of tissues, cell lines, cell types and cell cultures from uni- and multicellular organisms. (BRENDA Tissue and Enzyme Source Ontology, BTO_0000000)
